Organism: Homo sapiens
Source: Harmonizome dataset Pathway Commons Protein-Protein Interactions
Set type: interacting protein
Association: protein-protein associations from low-throughput or high-throughput protein-protein interaction data
Measurement: association by data aggregation

Genes (98):
- TADA2A (transcriptional adaptor 2A)
- ZNF335 (zinc finger protein 335)
- SMARCE1 (SWI/SNF related BAF chromatin remodeling complex subunit E1)
- SUMO2 (small ubiquitin like modifier 2)
- ZNF513 (zinc finger protein 513)
- NR2F2 (nuclear receptor subfamily 2 group F member 2)
- ZBTB7B (zinc finger and BTB domain containing 7B)
- TFCP2 (transcription factor CP2)
- POLE2 (DNA polymerase epsilon 2, accessory subunit)
- SP3 (Sp3 transcription factor)
- TRIM22 (tripartite motif containing 22)
- SMARCC2 (SWI/SNF related BAF chromatin remodeling complex subunit C2)
- MTCL3 (MTCL family member 3)
- MBD2 (methyl-CpG binding domain protein 2)
- ZHX3 (zinc fingers and homeoboxes 3)
- CABIN1 (calcineurin binding protein 1)
- GATA1 (GATA binding protein 1)
- LZTR1 (leucine zipper like post translational regulator 1)
- WIZ (WIZ zinc finger)
- HMGB2 (high mobility group box 2)
- MDM2 (MDM2 proto-oncogene)
- TTF2 (transcription termination factor 2)
- IKBKG (inhibitor of nuclear factor kappa B kinase regulatory subunit gamma)
- MAML3 (mastermind like transcriptional coactivator 3)
- TOPBP1 (DNA topoisomerase II binding protein 1)
- MTA3 (metastasis associated 1 family member 3)
- GTF2I (general transcription factor IIi)
- ARID1A (AT-rich interaction domain 1A)
- BRD7 (bromodomain containing 7)
- PCNA (proliferating cell nuclear antigen)
- NFIA (nuclear factor I A)
- TFCP2L1 (transcription factor CP2 like 1)
- PKNOX1 (PBX/knotted 1 homeobox 1)
- NGEF (neuronal guanine nucleotide exchange factor)
- ARID2 (AT-rich interaction domain 2)
- VRK1 (VRK serine/threonine kinase 1)
- HMGB1 (high mobility group box 1)
- NR2F6 (nuclear receptor subfamily 2 group F member 6)
- CTBP1 (C-terminal binding protein 1)
- NR2F1 (nuclear receptor subfamily 2 group F member 1)
- PBXIP1 (PBX homeobox interacting protein 1)
- EHMT2 (euchromatic histone lysine methyltransferase 2)
- SP1 (Sp1 transcription factor)
- BLZF1 (basic leucine zipper nuclear factor 1)
- NAV3 (neuron navigator 3)
- MIDEAS (mitotic deacetylase associated SANT domain protein)
- PRDM16 (PR/SET domain 16)
- HPF1 (histone PARylation factor 1)
- KAT14 (lysine acetyltransferase 14)
- ZNF496 (zinc finger protein 496)
- TERF2 (telomeric repeat binding factor 2)
- THYN1 (thymocyte nuclear protein 1)
- DNAJB11 (DnaJ heat shock protein family (Hsp40) member B11)
- ZNF462 (zinc finger protein 462)
- MDC1 (mediator of DNA damage checkpoint 1)
- HDAC1 (histone deacetylase 1)
- HMGB3 (high mobility group box 3)
- UHRF2 (ubiquitin like with PHD and ring finger domains 2)
- HECW2 (HECT, C2 and WW domain containing E3 ubiquitin protein ligase 2)
- UBP1 (upstream binding protein 1)
- SGF29 (SAGA complex associated factor 29)
- KAT2A (lysine acetyltransferase 2A)
- PCBD2 (pterin-4 alpha-carbinolamine dehydratase 2)
- EPS8 (EGFR pathway substrate 8, signaling adaptor)
- PARP2 (poly(ADP-ribose) polymerase 2)
- INO80E (INO80 complex subunit E)
- PPP6R3 (protein phosphatase 6 regulatory subunit 3)
- ESRRA (estrogen related receptor alpha)
- HOXA1 (homeobox A1)
- RAN (RAN, member RAS oncogene family)
- CHRAC1 (chromatin accessibility complex subunit 1)
- YEATS2 (YEATS domain containing 2)
- RAD50 (RAD50 double strand break repair protein)
- CKAP5 (cytoskeleton associated protein 5)
- TERF2IP (TERF2 interacting protein)
- DNTTIP1 (deoxynucleotidyltransferase terminal interacting protein 1)
- CLOCK (clock circadian regulator)
- CTCF (CCCTC-binding factor)
- ZNF212 (zinc finger protein 212)
- SMARCB1 (SWI/SNF related BAF chromatin remodeling complex subunit B1)
- H3C2 (H3 clustered histone 2)
- BTAF1 (B-TFIID TATA-box binding protein associated factor 1)
- BRCA1 (BRCA1 DNA repair associated)
- NFATC2 (nuclear factor of activated T cells 2)
- USF2 (upstream transcription factor 2, c-fos interacting)
- S100A8 (S100 calcium binding protein A8)
- APEX1 (apurinic/apyrimidinic endodeoxyribonuclease 1)
- SAP130 (Sin3A associated protein 130)
- NFIC (nuclear factor I C)
- TFAP4 (transcription factor AP-4)
- ZBTB7A (zinc finger and BTB domain containing 7A)
- SIN3B (SIN3 transcription regulator family member B)
- HDAC2 (histone deacetylase 2)
- ZBTB9 (zinc finger and BTB domain containing 9)
- DDX39B (DExD-box helicase 39B)
- H3C15 (H3 clustered histone 15)
- EHMT1 (euchromatic histone lysine methyltransferase 1)
- LRRK2 (leucine rich repeat kinase 2)

Gene list: ZZZ3
zinc finger, ZZ-type containing 3.  (NCBI Entrez Gene Database, 26009)
Link: http://www.ncbi.nlm.nih.gov/gene/26009
